# TET1 (tet methylcytosine dioxygenase 1)

Organism: Homo sapiens
Source: ChEA3 tissue library, heart
Content: genes co-expressed with the factor in samples of this tissue

Co-expressed genes (299):
REST KIF15 BRIP1 QSER1 USP51 ACVR2B KDM6A DTL KIAA1958 ZNF93 ZNF124 KIF18A WNK3 H1-3 STRBP NUP155 RP11-255H23.2 ARID2 ZNF280C ZNF608 MCM8 CBX5 PRR14L ZNF280B ZNF730
POLD3 POU2F1 MSH2 FIRRM KIF23 STIL ZNF660 BNIP3P17 FBXO5 TPM3P9 HELLS WDHD1 CSE1L CPAP WDR76 DNA2 NCAPG ZNF43 TOPBP1 EZH2 POLA1 RBL1 EXO1 TOP2A RAD51AP1
ZNF681 CCDC138 RP11-598P20.3 ASPM ARHGAP11A ZNF571 ZSCAN12 ESCO2 NR6A1 KIF24 SMARCC1 STXBP5L CKAP5 SUV39H2 PRKDC SOX5 MCM10 CDC7 SCML2 ADAM22 SMAD9 FGD6 ZGRF1 ZNF134 ZNF792
FANCD2 MPHOSPH9 SKA1 KIF4A CTTNBP2 COL19A1 RP11-175P13.3 ZNF85 ARHGAP19 ZBTB34 BUB1B TIAM2 CPSF3 SENP1 NDC1 H3C12 SLC17A8 MSH6 MKI67 CCDC77 MASTL SMC3 ASXL3 SACK1B GINS1
PTPN13 BRWD3 SOFU1 DDIAS TCF20 SPIN4 TRIM71 FANCI PCDH7 MID1 ZNF714 FAT3 SLC25A39P1 ZMYM4 SIN3A CIP2A PSMD10P1 ZKSCAN2 FLVCR1 FLRT3 ZIK1 RPL5 E2F5 ZNF254 PRIM1
SMC1A DEPDC1B TOX3 STOX1 KDM1A ZNF852 ZNF678 MIS18BP1 SYT10 SMARCAD1 ZNF92 NEMP1 PBX1 EXPH5 KIF20B ZNF614 LRIG3 TIAM1 CNOT1 ARHGAP42 RBBP8 TJP1 ANKRD45 ZDBF2 MINAR1
PRRC2C RP11-777F6.3 PLK4 UNC5D N4BP2 MAK CIT CHEK1 CENPF NIPBL KIF20A ZNF695 GRIN2B LGR4 RP11-573M3.3 C4orf46 RP11-420K14.6 ZNF625 XRCC5 SOX11 ZNF107 ZNF649 FZD3 ERC2 CFAP221
SLX4IP TRIM36 RFC3 ARHGAP32 ZNF195 SETD2 XRCC2 RBM12 PRDM1 ZNF286A CCNJ AFF2 PPAT RAD54L2 NUP153 AADAT FAM169A SPDL1 EPHA6 ZNF737 FUBP1 RFX3 SLFN13 ECT2 ZNF850
KIF14 PROM1 JAKMIP2 E2F2 MTF2 H3C11 CKAP2L KIT CENPE E2F8 TRIM33 ACSBG2 CASK NUP160 DLGAP5 NCAPH FAM234B NUP50 MBTD1 CAPN13 PAPOLB FANCB RANBP17 ANAPC1 CDK6
ZNF214 SP1 CDC6 HACD3 SALL1 LAGE3P1 BTBD3 HNF1B MND1 DYRK2 EML5 MMS22L RFWD3 ATP6V0A2 CTD-2339M3.1 CGNL1 RP11-551G24.2 RNFT2 DDX18 ZDHHC23 RTTN MTAPP2 ATOH1 HASPIN LIN54
MEX3C DDI2 CCNA2 AGO1 RACGAP1 WDR35 DGKK PLCH1 ALMS1 CDCA7 ANKRD61 CLVS2 SYTL5 INTS4P1 CSNK2A2 GRK3 ZNF708 SGPL1 TNKS CCKBR KLHL23 BRCC3P1 HJURP HMMR C5
PROKR1 BRCA2 SIMC1 XKR5 GSTCD LAPTM4B CSTF3 TLK2 RRM2 HNRNPA1P29 ZNF644 JMJD1C CCDC150 NUP205 FOXA1 RP11-576C12.1 SERINC5 CCDC34 CECR2 FAM111B DYDC2 SEPTIN3 H2BC9 BUB1
